Set: nerve ring neuron(WBbt:0006974)
Species: Caenorhabditis elegans
Database: WormEnrichr library Anatomic Associations WormBase 2018
Set type: genes associated with an anatomical structure

Genes (407):
sem-2, ceh-17, ins-9, frpr-18, ZK792.1, aex-6, npr-2, flp-11, ttx-7, spp-3, ilcr-2, unc-7, cat-4, sra-10, glr-4, kvs-4, riok-1, ceh-24, flp-19, trp-1, dmd-6, arrd-4, hst-6, pax-3, ins-15,
ida-1, gcy-13, aakg-4, ast-1, unc-17, unc-129, pef-1, pag-3, zig-2, flp-21, syg-2, nlp-15, inx-2, msi-1, efn-2, gbb-1, lgc-58, C35E7.11, tax-2, pin-2, sax-7, gpa-8, ntc-1, unc-73, srab-12,
zig-4, ins-12, zig-5, nlp-7, lin-41, grl-6, dyf-2, gcy-33, ncx-5, ins-13, inx-8, ztf-26, egl-5, ceh-20, Y55D5A.1, nlp-1, vab-15, ceh-12, mod-1, dyb-1, nlp-22, ins-35, asic-1, smp-1, oig-3,
ins-3, snf-3, lim-4, coel-1, pik-1, daf-9, casy-1, add-1, alr-1, flp-6, ceh-13, zig-1, ttx-3, sqr-1, npr-4, ceh-10, ace-2, dgn-1, nhr-83, mbr-1, cex-1, unc-47, egl-6, del-1, inx-6,
unc-25, dop-5, npr-1, nfki-1, egl-2, pbo-5, ahr-1, egl-47, ntr-2, lin-14, fkh-7, nphp-4, pig-1, mod-5, F49H12.4, unc-93, snf-11, ins-11, mec-7, rhgf-2, ins-4, hasp-1, plc-1, gcy-14, aakb-1,
sra-11, ins-8, ins-17, ddr-1, rab-6.1, unc-32, tdc-1, tab-1, abi-1, lgc-53, acc-2, sup-1, gcy-12, nhr-46, tmc-1, goa-1, egl-21, ins-6, glb-5, bas-1, unc-86, ins-1, inx-11, pxf-1, cor-1,
gcy-18, unc-36, ins-14, unc-103, inx-17, gcy-25, cank-26, cam-1, clc-6, cst-2, syg-1, zig-3, hlh-16, vem-1, ins-25, scc-1, inx-12, dbl-1, ins-26, ser-5, mpz-1, lin-39, lim-7, toe-2, dhc-3,
jun-1, let-7, daf-1, hst-2, mec-1, nlg-1, inx-5, hlh-2, vab-3, glr-1, nlp-57, ser-1, flp-3, sox-3, fax-1, lgc-55, npr-22, flp-18, paqr-2, acr-15, ntr-1, kal-1, sra-6, src-1, lim-6,
lev-8, cfi-1, nck-1, unc-2, seb-3, unc-29, daf-16, rig-3, sox-2, snet-1, dyc-1, cst-1, eol-1, hid-1, dyf-11, cho-1, ins-5, eat-4, mig-5, inx-18, unc-69, dcar-1, ari-1.1, ser-6, sng-1,
C10C6.7, flp-20, egl-43, flp-22, dkf-2, mig-13, acc-1, lite-1, vab-2, lin-11, dop-2, mir-124, F56A8.3, kin-19, pkc-1, cylc-2, dop-4, dop-1, avr-15, sem-4, flp-1, hlh-34, cysl-1, lin-4, rig-1,
inx-3, unc-4, pdfr-1, cat-1, ser-3, crim-1, dop-6, hlh-14, sea-2, ser-4, tol-1, pdl-1, mau-2, dpy-14, ins-36, tbh-1, unc-42, let-60, mls-2, vab-8, uggt-1, qui-1, gcy-1, unc-9, cog-1,
ceh-63, gpa-2, tax-6, homt-1, ceh-43, poml-1, inx-10, C33A12.4, ugt-50, gpa-14, xrn-2, lad-2, unc-5, dsh-1, pdf-2, gcy-3, acr-16, csk-1, coq-8, exp-1, unc-6, wrk-1, nlp-14, ace-3, gpa-9,
hlh-29, top-1, frpr-4, madd-2, ncs-1, nep-1, ncam-1, rig-5, glr-5, grk-2, ncr-1, daf-28, lgc-57, flp-7, inx-13, dop-3, trp-4, ins-16, unc-8, acr-14, tba-9, pxn-2, dkf-1, lgc-35, flp-5,
mec-12, madd-4, chdp-1, unc-30, nlp-12, gcy-35, flp-10, ace-4, sro-1, ctbp-1, gcy-2, nlr-1, fmi-1, syd-9, egl-13, inx-19, unc-46, gpa-16, unc-62, mnm-2, igcm-2, glr-2, aha-1, mgl-3, npr-17,
unc-3, gfi-1, ins-10, acr-2, slt-1, ceh-14, ins-7, gcy-32, cwn-2, nphp-1, vav-1, ins-28, twk-3, magi-1, lin-32, zig-8, ilcr-1, lin-12, sup-9, C34F6.10, crtc-1, gcy-29, nkat-1, egl-4, ppm-2,
ddr-2, bnc-1, pnc-1, hst-3.1, inx-7, aak-2, aakg-5, mgl-1, flp-8, nhr-22, che-7, ser-2, inx-9, flp-12, C15C8.4, sto-3, myrf-1, nhr-67, mig-10, unc-53, rig-4, pdf-1, ani-1, rig-6, aptf-1,
tyra-3, pha-4, ins-38, twk-16, nmr-1, srab-4, egl-36
